Organism: Homo sapiens
Source: miEAA, NPInter mature

microRNAs (35):
hsa-miR-497-3p, hsa-miR-196b-3p, hsa-miR-147b-3p, hsa-miR-489-3p, hsa-miR-30b-3p, hsa-miR-488-3p, hsa-miR-212-5p, hsa-miR-129-5p, hsa-miR-425-5p, hsa-miR-4262, hsa-miR-665, hsa-miR-296-3p, hsa-miR-3118, hsa-miR-4458, hsa-miR-186-3p, hsa-miR-181b-3p, hsa-miR-144-3p, hsa-miR-377-3p, hsa-miR-200c-3p, hsa-miR-134-5p, hsa-miR-485-3p, hsa-miR-30e-3p, hsa-miR-340-5p, hsa-miR-6884-5p, hsa-miR-200b-5p,
hsa-miR-133b, hsa-miR-132-3p, hsa-miR-369-3p, hsa-miR-142-3p, hsa-miR-429, hsa-miR-4500, hsa-miR-493-5p, hsa-miR-5590-3p, hsa-miR-130a-3p, hsa-miR-30d-3p

microRNA set: NONHSAG047246
